Transcription factor: Dp1 (Dodeca-satellite-binding protein 1)
Species: Drosophila melanogaster
Database: TFLink, small- and large-scale evidence

Targets (2):
CG33783 nAChRalpha6
